Organism: Homo sapiens
Source: Harmonizome dataset HMDB Metabolites of Enzymes
Set type: metabolite
Association: protein-metabolite associations by manual literature curation
Measurement: association by literature curation

Genes (77):
- ABCB4 (ATP binding cassette subfamily B member 4)
- APOA5 (apolipoprotein A5)
- ARFGAP1 (ARF GTPase activating protein 1)
- ATP10A (ATPase phospholipid transporting 10A (putative))
- ATP10B (ATPase phospholipid transporting 10B (putative))
- ATP10D (ATPase phospholipid transporting 10D (putative))
- ATP11A (ATPase phospholipid transporting 11A)
- ATP11B (ATPase phospholipid transporting 11B (putative))
- ATP11C (ATPase phospholipid transporting 11C (ATP11C blood group))
- ATP8A1 (ATPase phospholipid transporting 8A1)
- ATP8A2 (ATPase phospholipid transporting 8A2)
- ATP8B1 (ATPase phospholipid transporting 8B1)
- ATP8B2 (ATPase phospholipid transporting 8B2)
- ATP8B3 (ATPase phospholipid transporting 8B3)
- ATP8B4 (ATPase phospholipid transporting 8B4 (putative))
- ATP9A (ATPase phospholipid transporting 9A)
- BDH1 (3-hydroxybutyrate dehydrogenase 1)
- CEPT1 (choline/ethanolamine phosphotransferase 1)
- CHKA (choline kinase alpha)
- CHPT1 (choline phosphotransferase 1)
- CLC (Charcot-Leyden crystal galectin)
- LCAT (lecithin-cholesterol acyltransferase)
- LPCAT1 (lysophosphatidylcholine acyltransferase 1)
- LPCAT2 (lysophosphatidylcholine acyltransferase 2)
- LPCAT3 (lysophosphatidylcholine acyltransferase 3)
- LRAT (lecithin retinol acyltransferase)
- LYPLA1 (lysophospholipase 1)
- LYPLA2 (lysophospholipase 2)
- MOGAT2 (monoacylglycerol O-acyltransferase 2)
- PCTP (phosphatidylcholine transfer protein)
- PCYT1A (phosphate cytidylyltransferase 1A, choline)
- PCYT1B (phosphate cytidylyltransferase 1B, choline)
- PEBP1 (phosphatidylethanolamine binding protein 1)
- PEBP4 (phosphatidylethanolamine binding protein 4)
- PEMT (phosphatidylethanolamine N-methyltransferase)
- PITPNA (phosphatidylinositol transfer protein alpha)
- PITPNB (phosphatidylinositol transfer protein beta)
- PITPNM1 (phosphatidylinositol transfer protein membrane associated 1)
- PITPNM2 (phosphatidylinositol transfer protein membrane associated 2)
- PITPNM3 (PITPNM family member 3)
- PLA2G10 (phospholipase A2 group X)
- PLA2G12A (phospholipase A2 group XIIA)
- PLA2G12B (phospholipase A2 group XIIB)
- PLA2G15 (phospholipase A2 group XV)
- PLA2G1B (phospholipase A2 group IB)
- PLA2G2A (phospholipase A2 group IIA)
- PLA2G2C (phospholipase A2 group IIC)
- PLA2G2D (phospholipase A2 group IID)
- PLA2G2E (phospholipase A2 group IIE)
- PLA2G2F (phospholipase A2 group IIF)
- PLA2G3 (phospholipase A2 group III)
- PLA2G4A (phospholipase A2 group IVA)
- PLA2G4B (phospholipase A2 group IVB)
- PLA2G4C (phospholipase A2 group IVC)
- PLA2G4D (phospholipase A2 group IVD)
- PLA2G4E (phospholipase A2 group IVE)
- PLA2G4F (phospholipase A2 group IVF)
- PLA2G5 (phospholipase A2 group V)
- PLA2G6 (phospholipase A2 group VI)
- PLB1 (phospholipase B1)
- PLCD3 (phospholipase C delta 3)
- PLD1 (phospholipase D1)
- PLD2 (phospholipase D2)
- PLD3 (phospholipase D family member 3)
- PLD4 (phospholipase D family member 4)
- PLD6 (phospholipase D family member 6)
- PLSCR1 (phospholipid scramblase 1)
- PLSCR2 (phospholipid scramblase 2)
- PLSCR3 (phospholipid scramblase 3)
- PLSCR4 (phospholipid scramblase 4)
- PLSCR5 (phospholipid scramblase family member 5)
- PLTP (phospholipid transfer protein)
- PNPLA6 (patatin like domain 6, lysophospholipase)
- PTDSS1 (phosphatidylserine synthase 1)
- SCGB1A1 (secretoglobin family 1A member 1)
- SGMS1 (sphingomyelin synthase 1)
- SGMS2 (sphingomyelin synthase 2)

Set: PC(18:3(9Z,12Z,15Z)/18:0)
Link: http://www.hmdb.ca/metabolites/HMDB08201
